Organism: Homo sapiens
Source: Harmonizome dataset GeneRIF Biological Term Annotations
Set type: biological term
Association: gene-biological term associations from literature-supported statements describing functions of genes
Measurement: association by literature curation

Genes (17):
REST, CCR5, IL7R, CHGA, KL, IL7, CREB1, ESR1, HAVCR2, TGFA, CHGB, CDKN2A, NKD2, MC4R, CARTPT, ITLN1, PTGS2

Gene set: cart
